ZRSR1
Homo sapiens, Enrichr library Enrichr Submissions TF-Gene Coocurrence

Set type: genes that most often occur with a transcription factor in gene lists submitted by users
Resource: http://amp.pharm.mssm.edu/Enrichr

Genes (299):
ABCA1, ABHD3, ABHD4, ACSS1, ADCY9, ADD3, ADHFE1, AHNAK, AKAP12, ALDH2, ALDH6A1, ANK1, ANK3, ANKRD44, APOE, ARHGAP18, ARHGEF12, ARID5B, ARL4C, ARL4D, ARRB1, ARRDC3, ATF3, ATP1B1, ATP6V1B2,
ATXN1, ATXN2, AURKB, B3GNT2, BACH1, BASP1, BCL2L11, BCL6, BHLHE40, BTG1, BTG2, CA2, CABLES1, CALCOCO1, CAT, CBX7, CCN2, CCNG2, CD55, CD9, CDC42EP3, CDKN1A, CDKN1B, CEBPB, CELSR1,
CHD2, CHD6, CHEK2, CHPT1, CITED2, CLTC, COL1A1, COLEC11, COQ8A, CPEB4, CPM, CPT1A, CREBL2, CREBRF, CREG1, CRIM1, CRY2, CSTB, CTDSP2, CTSL, CXCL10, DBP, DCAF8, DDC, DDIT3,
DDIT4, DDR1, DDR2, DGKA, DLC1, DNAJB9, DNPEP, DPYSL2, DST, DUSP1, DUSP6, EFNA2, EFNB2, EGR1, EGR2, EIF1, ENC1, ENTPD5, EPAS1, EPHX1, EPRS1, ETS2, ETV5, EZH1, FADS1,
FAHD1, FANCA, FBXL3, FBXO32, FECH, FEM1C, FGFR2, FLNB, FMO4, FOS, FOSL2, FOXO1, FOXO3, FZD5, FZD9, GABARAPL1, GADD45A, GADD45B, GADD45G, GBE1, GBP4, GCNT2, GDF15, GJA1, GLUL,
GPR155, GRB10, GSN, GSTM1, GTPBP4, H1-2, HBEGF, HDAC11, HECA, HEXIM1, HHAT, HIVEP2, HLF, HMOX1, HOOK1, HOOK2, HOPX, HSD17B11, HSPA1B, HYAL1, ID2, IER3, IER5, IFIT1, IGFBP3,
IMPACT, IRF1, IRF2BP2, IRS2, ITM2C, IVNS1ABP, JUN, JUNB, JUND, KALRN, KDM6B, KHSRP, KIT, KLF12, KLF15, KLF2, KLF3, KLF4, KLF6, KLF9, KLHL24, LIFR, LPAR1, LPIN1, LRIG1,
LRRC8A, MAF, MALAT1, MAP3K1, MAT2B, MMP14, MRTFA, MT1A, MT2A, MXI1, MYLIP, MYO6, NAP1L1, NAV1, NCOA3, NDRG1, NDRG2, NEAT1, NFIL3, NFKBIZ, NPPC, NR1D1, NR3C1, NR4A1, NR4A2,
NRIP1, PCDHB16, PCMTD2, PDCD4, PDE4B, PDK2, PDK4, PDPK1, PEG3, PER1, PHLDA1, PIGU, PIK3IP1, PIK3R1, PIM1, PIM3, PINK1, PITPNC1, PITRM1, PKN1, PLCB4, PLEC, PLK2, PMAIP1, PMEPA1,
PNRC1, POLR1G, PPP1R15A, PRG2, PRICKLE1, PRNP, PTP4A3, PTTG1IP, PXDN, RAB6B, RAP1GAP, RBM39, RCAN2, RETREG1, RGS2, RHOB, RHOU, RNF167, RORA, RUNX1, SAT1, SATB1, SELENOP, SERPINB8, SESN1,
SGK1, SGK3, SIK1, SIPA1L1, SLC1A4, SLC2A1, SLC2A3, SMAD7, SMARCA2, SMIM29, SOAT2, SOCS3, SPARC, SPRED2, SRXN1, SULF2, SYNE1, SYNM, TCN2, TCP11L2, TEF, TFRC, TGFBR3, TGIF1, THBD,
THBS1, TINAGL1, TNFAIP2, TNFAIP3, TNS1, TRAF3, TRIB1, TSC22D3, TUBA4A, TXNIP, UBC, UNC5B, UTRN, VEGFA, VLDLR, VSIG2, XDH, YPEL2, YPEL3, ZBTB4, ZBTB44, ZFP36, ZFP36L1, ZFP36L2
